Organism: Homo sapiens
Source: miEAA, GO Annotations indirect mature

microRNAs (97):
- hsa-let-7b-5p
- hsa-let-7c-5p
- hsa-miR-101-3p
- hsa-miR-1207-3p
- hsa-miR-1277-5p
- hsa-miR-1287-5p
- hsa-miR-130a-3p
- hsa-miR-130b-3p
- hsa-miR-134-5p
- hsa-miR-139-3p
- hsa-miR-148a-3p
- hsa-miR-148b-3p
- hsa-miR-151a-5p
- hsa-miR-16-5p
- hsa-miR-17-5p
- hsa-miR-1827
- hsa-miR-186-5p
- hsa-miR-190a-3p
- hsa-miR-193b-3p
- hsa-miR-197-3p
- hsa-miR-1972
- hsa-miR-199b-5p
- hsa-miR-19b-3p
- hsa-miR-200a-5p
- hsa-miR-200b-5p
- hsa-miR-2113
- hsa-miR-219b-3p
- hsa-miR-222-3p
- hsa-miR-23a-3p
- hsa-miR-25-3p
- hsa-miR-26a-5p
- hsa-miR-26b-5p
- hsa-miR-296-3p
- hsa-miR-301a-3p
- hsa-miR-301b-3p
- hsa-miR-302f
- hsa-miR-3118
- hsa-miR-3133
- hsa-miR-3135b
- hsa-miR-3164
- hsa-miR-335-5p
- hsa-miR-338-3p
- hsa-miR-3613-3p
- hsa-miR-365a-3p
- hsa-miR-3666
- hsa-miR-381-5p
- hsa-miR-384
- hsa-miR-410-3p
- hsa-miR-4252
- hsa-miR-4295
- hsa-miR-4310
- hsa-miR-448
- hsa-miR-4482-3p
- hsa-miR-4537
- hsa-miR-454-3p
- hsa-miR-4638-3p
- hsa-miR-4650-5p
- hsa-miR-4671-3p
- hsa-miR-4691-5p
- hsa-miR-4722-5p
- hsa-miR-4728-3p
- hsa-miR-4768-3p
- hsa-miR-484
- hsa-miR-5010-3p
- hsa-miR-5011-5p
- hsa-miR-5197-3p
- hsa-miR-524-5p
- hsa-miR-5571-3p
- hsa-miR-5694
- hsa-miR-5695
- hsa-miR-5700
- hsa-miR-582-5p
- hsa-miR-6079
- hsa-miR-6080
- hsa-miR-615-3p
- hsa-miR-655-5p
- hsa-miR-665
- hsa-miR-671-5p
- hsa-miR-6792-3p
- hsa-miR-6808-3p
- hsa-miR-6808-5p
- hsa-miR-6820-3p
- hsa-miR-6828-5p
- hsa-miR-6840-3p
- hsa-miR-6893-5p
- hsa-miR-7157-5p
- hsa-miR-7159-3p
- hsa-miR-758-3p
- hsa-miR-765
- hsa-miR-7975
- hsa-miR-7977
- hsa-miR-9-3p
- hsa-miR-9-5p
- hsa-miR-92a-3p
- hsa-miR-940
- hsa-miR-943
- hsa-miR-95-5p

microRNA set: embryonic heart tube morphogenesis (GO:0003143)
